Phenotype: lens
Species: Drosophila melanogaster
Database: FlyBase phenotype annotations (phenotypic class, or the anatomical structure affected)
Description: Lens of the adult eye. It is composed of the outer cornea and underlying pseudocone layer.
Identifier: FBbt:00004199
Synonyms: corneal lens
Parent terms: is a cuticular specialization; part of ommatidium
Child terms with annotated genes: cornea (3); pseudocone (1)

Genes whose perturbation gives this phenotype (25):
- cln (clown): cln<1> PMID:7498742
- lz (lozenge): lz<L> PMID:8923295; lz<s> PMID:8923295; lz<ts1> (heat sensitive) PMID:12690448; 13 more
- Ser (Serrate): Ser<S.GMR.Tag:MYC> PMID:9310338
- Ten-m (Tenascin major): Ten-m<628> (somatic clone) PMID:17685476
- Su(var)2-10 (Suppressor of variegation 2-10): Su(var)2-10<03697> (somatic clone) PMID:11504941
- aos (argos): aos<A254Δ15> PMID:1628618; aos<A254Δ5> PMID:1628618
- N (Notch): N<l1N-ts1> (heat sensitive) PMID:10545110; N<fa-g62> (heat sensitive) PMID:10545110; N<fa-g> PMID:2792755
- Arp2 (Actin-related protein 2): Arp2<casa> (somatic clone - Minute background) PMID:22095083
- ro (rough): ro<sev.PII> PMID:1974228; ro<sev.PI> PMID:1974228
- Cyfip (Cytoplasmic FMR1 interacting protein): Cyfip<85.1> (pharate adult stage, somatic clone) PMID:21884694
- slbo (slow border cells): slbo<ry8ex22> (somatic clone) PMID:35297965
- yata (yata): yata<KE2.1> PMID:19209226
- ND-PDSW (NADH dehydrogenase (ubiquinone) PDSW subunit): ND-PDSW<k10101> (somatic clone) PMID:16326395
- bul (bulge): bul<D> PMID:7498742
- Su(H) (Suppressor of Hairless): Su(H)<EnR.hs.2sev> PMID:11463374
- sdk (sidekick): sdk<P1> PMID:9310325
- COX5A (Cytochrome c oxidase subunit 5A): COX5A<tend> (somatic clone) PMID:16326395
- mRpL4 (mitochondrial ribosomal protein L4): mRpL4<k14608> (somatic clone) PMID:16326395
- ttk (tramtrack): ttk<rM730> (somatic clone) PMID:10224262; ttk<rM730> (somatic clone) PMID:20003234; ttk<1e11> (somatic clone) PMID:20003234; 1 more
- pros (prospero): pros<17> (somatic clone) PMID:21539742
- neur (neuralized): neur<11> (somatic clone) PMID:11344304
- Arpc1 (Actin-related protein 2/3 complex, subunit 1): Arpc1<Q25sd> (somatic clone) PMID:11854309
- fj (four-jointed): fj<3> PMID:7555705; fj<2> PMID:7555705
- Blimp-1 (Blimp-1): Blimp-1<17> (somatic clone - tissue specific) PMID:35297965
- sv (shaven): sv<8> PMID:10207150; sv<spa-pol> PMID:9284046; sv<6> PMID:10207150; 3 more

Further genes annotated to more specific terms (3):
Osi9, pwn, Osi4
